Organism: Homo sapiens
Source: Probes & Drugs

Targets (19):
- PSMA1 (proteasome 20S subunit alpha 1): biochemical pActivity 7.53
- PSMA2 (proteasome 20S subunit alpha 2): biochemical pActivity 7.53
- PSMA3 (proteasome 20S subunit alpha 3): biochemical pActivity 7.53
- PSMA4 (proteasome 20S subunit alpha 4): biochemical pActivity 7.53
- PSMA5 (proteasome 20S subunit alpha 5): biochemical pActivity 7.53
- PSMA6 (proteasome 20S subunit alpha 6): biochemical pActivity 7.53
- PSMA7 (proteasome 20S subunit alpha 7): biochemical pActivity 7.53
- PSMA8 (proteasome 20S subunit alpha 8): biochemical pActivity 7.53
- PSMB1 (proteasome 20S subunit beta 1): biochemical pActivity 7.53
- PSMB10 (proteasome 20S subunit beta 10): biochemical pActivity 7.53
- PSMB11 (proteasome subunit beta 11): biochemical pActivity 7.53
- PSMB2 (proteasome 20S subunit beta 2): biochemical pActivity 7.53
- PSMB3 (proteasome 20S subunit beta 3): biochemical pActivity 7.53
- PSMB4 (proteasome 20S subunit beta 4): biochemical pActivity 7.53
- PSMB5 (proteasome 20S subunit beta 5): biochemical pActivity 7.53
- PSMB6 (proteasome 20S subunit beta 6): biochemical pActivity 7.53
- PSMB7 (proteasome 20S subunit beta 7): biochemical pActivity 7.53
- PSMB8 (proteasome 20S subunit beta 8): biochemical pActivity 7.53
- PSMB9 (proteasome 20S subunit beta 9): biochemical pActivity 7.53

Compound: PD169480
